Organism: Homo sapiens
Source: GenCC gene-disease validity submissions

Genes (1):
- DCAF8 (DDB1 and CUL4 associated factor 8): limited (autosomal dominant, Ambry Genetics); limited (unknown, Labcorp Genetics (formerly Invitae)) PMID:24500646; supportive (autosomal dominant, Orphanet) PMID:24500646; moderate (autosomal dominant, PanelApp Australia) PMID:24500646

Disease: giant axonal neuropathy 2
Identifier: MONDO:0012411
